# GNE-3511

Organism: Homo sapiens
Source: DGIdb

Targets (6):
- MAP3K12 (mitogen-activated protein kinase kinase kinase 12): inhibitor; GuideToPharmacology
- MAP3K13 (mitogen-activated protein kinase kinase kinase 13): inhibitor; GuideToPharmacology
- MAP3K9 (mitogen-activated protein kinase kinase kinase 9): inhibitor; GuideToPharmacology
- MAPK10 (mitogen-activated protein kinase 10): inhibitor; GuideToPharmacology
- MAPK8 (mitogen-activated protein kinase 8): inhibitor; GuideToPharmacology
- RPS6KB1 (ribosomal protein S6 kinase B1): inhibitor; GuideToPharmacology
